microRNA set: CBR3
Species: Homo sapiens
Database: miEAA, miRTarBase mature

microRNAs (1):
- hsa-miR-124-3p
